# purine ribonucleoside triphosphate biosynthetic process

Organism: Homo sapiens
Source: Harmonizome dataset GO Biological Process Annotations 2025
Set type: biological process
Association: gene-biological process associations from curated gene annotations
Measurement: association by literature curation

The chemical reactions and pathways resulting in the formation of purine ribonucleoside triphosphate, a compound consisting of a purine base linked to a ribose sugar esterified with triphosphate on the sugar. (Gene Ontology, GO_0009206)

Genes (12):
TGFB1, NUDT2, ATP5PO, SLC25A13, ATP5F1C, LOC112694756, IMPDH2, PRKAG2, IMPDH1, ATP5F1B, COX11, ATP5F1A

Link: http://amigo.geneontology.org/amigo/term/GO:0009206
